# generation of catalytic spliceosome for first transesterification step

Organism: Arabidopsis thaliana
Source: Gene Ontology annotations
Aspect: biological process
Evidence codes: IBA biological aspect of ancestor; IEA electronic annotation

Formation of a catalytic spliceosome complex ready to perform the first splicing reaction. This occurs by an ATP-dependent conformational change of the pre-catalytic spliceosome.

Genes annotated directly (4):
- AT1G17130 (coiled-coil protein (DUF572)): involved in, IEA
- AT2G32050 (cell cycle control-like protein (DUF572)): involved in, IEA
- AT3G43250 (coiled-coil protein (DUF572)): involved in, IEA
- AT5G28740 (Tetratricopeptide repeat (TPR)-like superfamily protein): involved in, IBA

Identifier: GO:0000349
Synonyms: formation of catalytic spliceosome for first transesterification step
Parent terms: is a protein-RNA complex assembly; part of spliceosomal conformational changes to generate catalytic conformation
